microRNA: gga-miR-124a-5p
Species: Gallus gallus
Database: miRDB v6.0
Method: targets predicted by MirTarget, scored from 50 to 100; a score above 80 is most likely real

Predicted targets, score 80 to 90 (260):
CAPN15, CBLN3, TTPA, ERP29, FZD4, REPS2, ARHGEF5, RNF168, RUFY3, HOMER1, CABLES2, PGBD5, USP8, YDJC, TBC1D12, PPP6R3, PPP2R3A, PCMT1, STAG2, WNT2, WNT2B, CLEC3A, LIMA1, FER, STXBP5,
PLXNC1, CHKA, ACLY, GAL3ST2, STX2, E2F7, SGCB, DRAM1, NRXN1, FN3K, LOC107049024, SV2B, TIMM23, DLG5, TOM1L1, RAP1B, H2AZ1, KRAS, COL5A1, GTF2A1L, KAT14, MFSD6, TARDBP, RAP2B, RAB11FIP2,
PAXBP1, SYNGAP1, MARCHF3, NAALADL2, SUGP1, PLAGL2, KALRN, ADGRL2, ZFHX4, ROR1, RC3H1, SH3BGRL, REPS1, CEP135, CHCHD1, FAM126B, TRPC4, KLHL4, UQCC1, ANKRD44, RAPGEF2, LOC427400, MOCS1, SORL1, ZNF106,
LOC419171, GDPD5, HENMT1, ERCC6, AGGF1, LOC423752, SNX2, PANK4, DCBLD1, SYT11, RNF170, NOL4, TAF5L, EBF3, APAF1, CLDN16, ARNT2, BCL7A, PTPRB, LOC771545, LNX1, ROGDI, XPO1, LCORL, BBS4,
NSDHL, RELL1, EXTL2, XBP1, SLC24A3, ELFN2, NR6A1, TRIO, JAZF1, ARMC8, RNF139, SLC22A23, EIF4ENIF1, KMT5B, TENT5A, SEPTIN2, TASP1, DAAM1, TMEM14C, AAK1, CALD1, MAP3K9, MMD, INSR, GPR6,
GPR12, BICC1, MMGT1, NEURL1, DOT1L, HOXA5, ENC1, TCIM, RWDD3, USP6NL, CALCR, JADE3, GRPEL2, MGME1, OTOP3, CCSER1, BTG2, ADAMTS6, FKBP4, TOR4A, ATRX, PHTF2, GRIA4, ITGA6, ST3GAL6,
NUP210, ATF7IP, TIGAR, SESN3, CCNYL1, ARB2A, GRM5, HECW2, MKNK1, CCDC84, UNKL, PLCL2, RIT2, TTC9, PLA2G6, DHRS12, PIK3R1, UBE2V1, SLC12A2, ETNK1, RCOR1, RAB14, MAPRE1, PCDH9, BORCS5,
CDH5, ABCD3, CENPE, TXNRD2, UBE2N, DYNLT1, DMXL1, RASGEF1C, SNAP47, RASSF3, SLC35F4, DNAJC6, TCF21, KBTBD8, TGFBR3, DNAJC13, LITAF, FBXO42, KLHL9, BANP, TFAP2B, PPARG, MPC1L, TAB3, BCOR,
PDC, ITGA8, KBTBD11, DKK2, VCF1, FOLH1, HRH3, BLCAP, CCDC47, KIAA1549L, MBTD1, PLXND1, KIAA1958, TEAD1, PSMD9, GTPBP2, ANO3, CREM, RELN, LOC121106448, RAD51B, GAREM1, TAB2, PTGER3, BNIP3L,
PDK1, PIK3R3, ISOC1, CBP2C1, FGD6, PEX13, RNF111, DCBLD2, HMGCR, EXOC1, DPH3P1, RSBN1L, ALKBH5, BHLHE40, G2E3, FBXO32, TMEM120B, ZNF800, ONECUT2, NSUN3, COLEC11, TMPRSS6, NABP1, POU2AF1, ZMYM4,
TLR4, VSTM2A, UHRF1BP1, QSER1, CLCA2, AIDA, TMCC1, KDELC2, NEUROD6, PLD1

Predicted targets, score 90 to 100 (162):
SLC37A4, GCC2, FAM133B, KIF26A, KLHL1, WBP2, CHPT1, TAOK3, KCTD8, MATN3, LHX8, TMEM87B, RGS1, LARP4, SHROOM2, ATAD2B, AMD1, NUP153, TMEM209, ELOVL6, GRAMD3, CNR1, PRKCH, APPBP2, EPC1,
ANKRD46, ARHGAP33, FRMD6, SMOC2, ZBTB42, KCNJ6, CBLB, SERBP1, ZCCHC24, PTPRT, CADPS2, LRBA, PANK1, TMEM168, RNF152, GXYLT1, LONRF1, OLFM3, GAPVD1, NR2C2, KCTD21, RASSF8, HS3ST5, GNAQ, SLC6A1,
NRBF2, RRP15, SPPL2A, ZMAT3, RAPGEF5, ACTA2, UGCG, LARP4B, SPRY2, HIKESHI, ARFGEF1, CFAP44, ANAPC10, NEK6, PCNX1, GCNT4, ANKRD9L, DNAJB14, EHD4, IPPK, PLK2, IDS, RBBP4, TSLIG3A, KIF2A,
DHX57, PEX26, FAM69A, CD247, GPAM, FBXW7, PDS5B, TRERF1, EDEM3, LACTB2, TMEM38B, GABRA2, GRIN2A, RREB1, TMEM33, S1PR3, KYNU, PELI2, CDYL, NCOA7, PRKD1, NINL, CEP85L, HMG20A, TXLNG,
GNB4, C26H6ORF222, AACS, KITLG, NAV2, WDR45B, SNN, CYYR1, IBA57, ATAD5, FUT9, RBFOX1, KAT2B, LPIN1, SSBP2, CIPC, SEMA7A, LCLAT1, SLC9A6, WSB1, EPHA6, LMLN, RNF130, BMPR1A, MKNK2,
SLC30A7, ZBTB10, ZBTB26, TRIL, SLC25A25, EPRS, RGS7, PDE10A, TSC22D2, BLTP1, TRIM23, RPRD1A, PPP4R2, SEL1L, SNAP23, ARNTL, SEMA6A, CLCN5, PLA2G4B, KBTBD3, ARHGAP18, ERG, DCAF12L2, RHOJ, LOC423176,
WDR37, PPM1B, STXBP4, COL21A1, PRKG1, KCNA6, GATA2, STRBP, CTBPL, PPIF, MAF, ARHGAP19

Transcript models since retired from RefSeq, score 80 or more (260):
XM_015295701, XM_015277567, XM_015290139, XM_004935554, XM_003641349, XM_015290912, XM_015294493, XM_015286330, XM_015282335, XM_015277328, XM_015283555, XM_015278623, XM_015284485, XM_015298887, XM_015284948, XM_015280837, XM_015288343, XM_015286333, XM_015283557, XM_015280443, XM_004939091, XM_416715, XM_015289465, XM_015275416, XM_015295833,
XM_015278708, XM_015284958, XM_004942641, XM_004938485, XM_015276923, XM_015291331, XM_015283562, XM_015274166, XM_015291367, XM_015294589, XM_015295787, XM_015283108, XM_015283946, XM_015295367, XM_004945336, XM_015287921, XM_015288338, XM_015290540, XM_015278239, XM_015279796, XM_015279794, XM_015283878, XM_015285054, XM_004935601, XM_015285818,
XM_015280432, XM_015276092, XM_015295676, XM_015283563, XM_015279424, XM_015289468, XM_015279419, XM_015291332, XM_015283554, XM_015295708, XM_015295360, XM_004937283, XM_415537, XM_015278533, XM_015298092, XM_015295740, XM_015297336, XM_004939917, XM_015290144, XM_004939667, XM_015290534, XM_004949695, XM_015290532, XM_015291329, XM_015290539,
XM_015289467, XM_015294120, XM_015290317, XM_015279387, XM_015292021, XM_015283467, XM_416915, XM_015282946, XM_015280842, XM_015289410, XM_004946817, XM_423809, XM_015280698, XM_015287106, XM_015294119, XM_015284844, XM_015290541, XM_015295674, XM_015295365, XM_015299569, XM_015283566, XM_015282943, XM_015279789, XM_015280446, XM_015289636,
XM_015289023, XM_015284968, XM_015283863, XM_420471, XM_015275840, XM_004943012, XM_004938492, XM_015296783, XM_015290538, XM_015296788, XM_015291057, XM_015289621, XM_004947083, XM_015283553, XM_015283559, XM_015295729, XM_015297337, XM_004946986, XM_015283651, XM_015292409, XM_015285438, XM_015283564, XM_015294595, XM_015298360, XM_015283560,
XM_015277834, XM_015290535, XM_015289489, XM_015296785, XM_015284583, XM_416886, XM_015282686, XM_004949285, XM_015276670, XM_015296784, XM_015295703, XM_015274162, XM_015290698, XM_015288333, XM_015295366, XM_015283874, XM_015284335, XM_015285483, XM_004936518, XM_015283558, XM_015287722, XM_015290700, XM_015296771, XM_004949281, XM_015294594,
XM_015283877, XM_015277707, XM_015278805, XM_015277329, XM_004949280, XM_015288648, XM_004949283, XM_015278807, XM_015282141, XM_015291195, XM_015290136, XM_004938487, XM_004949286, XM_015283693, XM_015280445, XM_015294593, XM_004942813, XM_015295361, XM_004945338, XM_015290140, XM_015286513, XM_015295865, XM_015291508, XM_015291330, XM_015292931,
XM_001233410, XM_015289820, XM_015287964, XM_015280827, XM_420402, XM_015275975, XM_015280450, XM_015283879, XM_015280448, XM_015279386, XM_004946993, XM_015290143, XM_015276671, XM_015290914, XM_004949282, XM_015278804, XM_416018, XM_015277708, XM_015279420, XM_015280825, XM_001233497, XM_015298090, XM_015296786, XM_015292933, XM_015295716,
XM_015284800, XM_015279877, XM_015292414, XM_015296049, XM_015279848, XM_015275115, XM_425084, XM_015290145, XM_415450, XM_015289630, XM_015290537, XM_015288966, XM_004938484, XM_004938491, XM_015296458, XM_004949690, XM_015291327, XM_015280826, XM_015302242, XM_015285439, XM_015296726, XM_015298876, XM_015290536, XM_015276006, XM_015290701,
XM_004941185, XM_015279397, XM_004937311, XM_004943009, XM_015286331, XM_015284635, XM_015302683, XM_015277319, XM_015290913, XM_417344, XM_015287500, XM_015276090, XM_015278532, XM_015290147, XM_414420, XM_015291334, XM_015289027, XM_015298091, XM_004947944, XM_015287107, XM_004946990, XM_004946810, XM_015290840, XM_015294117, XM_015292018,
XM_015279399, XM_015286335, XM_004945340, XM_004937284, XM_004946815, XM_015280426, XM_015276672, XM_015286512, XM_015280444, XM_015280430
